# interleukin-3-mediated signaling pathway

Organism: Homo sapiens
Source: Harmonizome dataset GO Biological Process Annotations 2025
Set type: biological process
Association: gene-biological process associations from curated gene annotations
Measurement: association by literature curation

A series of molecular signals initiated by the binding of interleukin-3 to a receptor on the surface of a cell, and ending with regulation of a downstream cellular process, e.g. transcription. (Gene Ontology, GO_0038156)

Genes (7):
- CSF2RB (colony stimulating factor 2 receptor subunit beta)
- FCER1G (Fc epsilon receptor Ig)
- IL3 (interleukin 3)
- IL3RA (interleukin 3 receptor subunit alpha)
- JAK2 (Janus kinase 2)
- STAT5A (signal transducer and activator of transcription 5A)
- SYK (spleen associated tyrosine kinase)

Link: http://amigo.geneontology.org/amigo/term/GO:0038156
